Organism: Candida parapsilosis CDC317
Source: Gene Ontology annotations
Aspect: cellular component
Evidence codes: IEA electronic annotation

Genes annotated directly: located in, IEA (6):
- CPAR2_704020 (Arf family guanine nucleotide exchange factor)
- CDC42 (Rho family GTPase)
- TSC11 (TORC2 complex subunit)
- CPAR2_206890 (uncharacterized protein)
- SAC1 (phosphatidylinositol-3-phosphatase)
- MOB2 (Mob2p)

Further genes annotated to more specific terms (71):
ACT1, APM4, ARC15, ARC18, ARE2, ARP2, ARP3, BEM1, BMH1, BNI1, BOI2, CAS4, CBK1, CDC10, CDC12, CDC14, CDC24, CDC3, CHC1, CHO2, CMP1, COF1, CPAR2_104330, CPAR2_107070, CPAR2_201560,
CPAR2_205920, CPAR2_214020, CPAR2_400430, CPAR2_400520, CPAR2_400550, CPAR2_805730, CRN1, CST20, DBF2, DNM1, ERG11, FKS1, GIN4, GLC7, HOF1, HST6, IQG1, KAR2, KIN2, KIP2, LRG1, LRO1, LSP1, MLC1, MOB1,
MYO1, MYO2, MYO5, OLE1, PFY1, RAS1, RGD1, RHO1, ROM2, RVS161, RVS167, SAC6, SAC7, SEC2, SEC6, SEC8, SEP7, TPD3, TPM2, WAL1, YPT31

GO term: cell cortex
The region of a cell that lies just beneath the plasma membrane and often, but not always, contains a network of actin filaments and associated proteins.
Identifier: GO:0005938
Parent terms: is a cytoplasm; part of cell periphery
Child terms with annotated genes: septin ring (5); cortical cytoskeleton (37); septin complex (4); cleavage apparatus septin structure (5); cortical endoplasmic reticulum (8); endocytic patch (12); cortical dynamic polarity patch (8); cell cortex region (45)
